COLLAGENASE CLOSTRIDIUM HISTOLYTICUM-AAES
Homo sapiens, DGIdb

Targets (28):
- COL5A1 (collagen type V alpha 1 chain): cleavage; ChEMBL
- COL5A3 (collagen type V alpha 3 chain): cleavage; ChEMBL
- COL4A3 (collagen type IV alpha 3 chain): cleavage; ChEMBL
- COL4A2 (collagen type IV alpha 2 chain): cleavage; ChEMBL
- COL18A1 (collagen type XVIII alpha 1 chain): cleavage; ChEMBL
- COL6A2 (collagen type VI alpha 2 chain): cleavage; ChEMBL
- COL1A1 (collagen type I alpha 1 chain): cleavage; ChEMBL, TEND, TdgClinicalTrial
- COL4A5 (collagen type IV alpha 5 chain): cleavage; ChEMBL
- COL4A6 (collagen type IV alpha 6 chain): cleavage; ChEMBL
- MMP8 (matrix metallopeptidase 8): TdgClinicalTrial
- COL28A1 (collagen type XXVIII alpha 1 chain): cleavage; ChEMBL
- COL3A1 (collagen type III alpha 1 chain): cleavage; ChEMBL, TEND, TdgClinicalTrial
- COL11A2 (collagen type XI alpha 2 chain): cleavage; ChEMBL
- COL6A1 (collagen type VI alpha 1 chain): cleavage; ChEMBL
- COL15A1 (collagen type XV alpha 1 chain): cleavage; ChEMBL
- COL6A3 (collagen type VI alpha 3 chain): cleavage; ChEMBL
- COL24A1 (collagen type XXIV alpha 1 chain): cleavage; ChEMBL
- COL4A1 (collagen type IV alpha 1 chain): cleavage; ChEMBL
- COL2A1 (collagen type II alpha 1 chain): cleavage; ChEMBL, TEND, TdgClinicalTrial
- COL6A6 (collagen type VI alpha 6 chain): cleavage; ChEMBL
- COL1A2 (collagen type I alpha 2 chain): cleavage; ChEMBL, TEND, TdgClinicalTrial
- AQP1 (aquaporin 1 (Colton blood group)): TTD
- COL27A1 (collagen type XXVII alpha 1 chain): cleavage; ChEMBL
- COL11A1 (collagen type XI alpha 1 chain): cleavage; ChEMBL
- COL6A5 (collagen type VI alpha 5 chain): cleavage; ChEMBL
- COL5A2 (collagen type V alpha 2 chain): cleavage; ChEMBL
- COL4A4 (collagen type IV alpha 4 chain): cleavage; ChEMBL
- MMP1 (matrix metallopeptidase 1): TdgClinicalTrial
